NOTCH1
Homo sapiens, miEAA, TransmiR Transcription factors precursor

microRNAs (824):
hsa-let-7e, hsa-let-7g, hsa-let-7i, hsa-mir-101-2, hsa-mir-10392, hsa-mir-10393, hsa-mir-10394, hsa-mir-10395, hsa-mir-10396a, hsa-mir-10397, hsa-mir-10398, hsa-mir-10399, hsa-mir-103a-1, hsa-mir-103a-2, hsa-mir-10400, hsa-mir-106b, hsa-mir-107, hsa-mir-11401, hsa-mir-1178, hsa-mir-1180, hsa-mir-1181, hsa-mir-1183, hsa-mir-1184-1, hsa-mir-1200, hsa-mir-12119,
hsa-mir-12122, hsa-mir-12124, hsa-mir-12127, hsa-mir-12130, hsa-mir-12133, hsa-mir-12136, hsa-mir-1224, hsa-mir-1225, hsa-mir-1226, hsa-mir-1227, hsa-mir-1233-1, hsa-mir-1233-2, hsa-mir-1234, hsa-mir-1236, hsa-mir-1238, hsa-mir-1244-1, hsa-mir-1247, hsa-mir-1248, hsa-mir-1249, hsa-mir-1255a, hsa-mir-1255b-2, hsa-mir-1256, hsa-mir-125a, hsa-mir-1271, hsa-mir-1276,
hsa-mir-1277, hsa-mir-1278, hsa-mir-128-1, hsa-mir-1281, hsa-mir-1285-1, hsa-mir-1288, hsa-mir-1289-1, hsa-mir-1290, hsa-mir-1291, hsa-mir-1292, hsa-mir-1293, hsa-mir-1294, hsa-mir-1296, hsa-mir-1301, hsa-mir-1302-10, hsa-mir-1302-11, hsa-mir-1302-2, hsa-mir-1302-3, hsa-mir-1302-9, hsa-mir-1303, hsa-mir-1304, hsa-mir-1305, hsa-mir-1306, hsa-mir-1307, hsa-mir-130a,
hsa-mir-130b, hsa-mir-132, hsa-mir-1322, hsa-mir-1343, hsa-mir-135a-1, hsa-mir-137, hsa-mir-140, hsa-mir-141, hsa-mir-142, hsa-mir-146a, hsa-mir-146b, hsa-mir-1470, hsa-mir-148b, hsa-mir-150, hsa-mir-151a, hsa-mir-1537, hsa-mir-1538, hsa-mir-1539, hsa-mir-155, hsa-mir-15a, hsa-mir-15b, hsa-mir-16-1, hsa-mir-16-2, hsa-mir-17, hsa-mir-181a-2,
hsa-mir-181b-2, hsa-mir-181c, hsa-mir-181d, hsa-mir-1825, hsa-mir-1843, hsa-mir-185, hsa-mir-186, hsa-mir-18a, hsa-mir-1908, hsa-mir-1909, hsa-mir-191, hsa-mir-1913, hsa-mir-1914, hsa-mir-1915, hsa-mir-192, hsa-mir-193a, hsa-mir-194-2, hsa-mir-1972-1, hsa-mir-1972-2, hsa-mir-1976, hsa-mir-198, hsa-mir-199b, hsa-mir-19a, hsa-mir-19b-1, hsa-mir-200c,
hsa-mir-205, hsa-mir-20a, hsa-mir-21, hsa-mir-210, hsa-mir-2110, hsa-mir-212, hsa-mir-219a-1, hsa-mir-22, hsa-mir-223, hsa-mir-2276, hsa-mir-2277, hsa-mir-2278, hsa-mir-2355, hsa-mir-23a, hsa-mir-23b, hsa-mir-24-1, hsa-mir-24-2, hsa-mir-2467, hsa-mir-25, hsa-mir-2682, hsa-mir-26a-1, hsa-mir-26a-2, hsa-mir-26b, hsa-mir-27a, hsa-mir-27b,
hsa-mir-28, hsa-mir-2861, hsa-mir-2909, hsa-mir-296, hsa-mir-298, hsa-mir-29a, hsa-mir-29b-1, hsa-mir-29b-2, hsa-mir-29c, hsa-mir-301a, hsa-mir-301b, hsa-mir-3064, hsa-mir-30a, hsa-mir-30c-1, hsa-mir-30e, hsa-mir-3115, hsa-mir-3119-2, hsa-mir-3120, hsa-mir-3121, hsa-mir-3122, hsa-mir-3124, hsa-mir-3125, hsa-mir-3127, hsa-mir-3128, hsa-mir-3130-2,
hsa-mir-3133, hsa-mir-3134, hsa-mir-3135a, hsa-mir-3136, hsa-mir-3137, hsa-mir-3138, hsa-mir-3140, hsa-mir-3142, hsa-mir-3143, hsa-mir-3146, hsa-mir-3150a, hsa-mir-3153, hsa-mir-3154, hsa-mir-3155a, hsa-mir-3157, hsa-mir-3160-1, hsa-mir-3162, hsa-mir-3164, hsa-mir-3165, hsa-mir-3173, hsa-mir-3174, hsa-mir-3175, hsa-mir-3176, hsa-mir-3177, hsa-mir-3178,
hsa-mir-3180-1, hsa-mir-3180-2, hsa-mir-3180-3, hsa-mir-3180-4, hsa-mir-3180-5, hsa-mir-3181, hsa-mir-3184, hsa-mir-3186, hsa-mir-3188, hsa-mir-3190, hsa-mir-3192, hsa-mir-3193, hsa-mir-3197, hsa-mir-3198-2, hsa-mir-3199-2, hsa-mir-32, hsa-mir-3202-1, hsa-mir-3202-2, hsa-mir-320a, hsa-mir-320b-2, hsa-mir-320e, hsa-mir-324, hsa-mir-339, hsa-mir-33a, hsa-mir-33b,
hsa-mir-340, hsa-mir-342, hsa-mir-3605, hsa-mir-3609, hsa-mir-361, hsa-mir-3610, hsa-mir-3611, hsa-mir-3613, hsa-mir-3614, hsa-mir-3615, hsa-mir-3618, hsa-mir-3620, hsa-mir-3621, hsa-mir-3648-2, hsa-mir-3649, hsa-mir-3651, hsa-mir-3652, hsa-mir-3654, hsa-mir-3655, hsa-mir-3657, hsa-mir-3658, hsa-mir-365a, hsa-mir-3661, hsa-mir-3662, hsa-mir-3665,
hsa-mir-3666, hsa-mir-3667, hsa-mir-3677, hsa-mir-3678, hsa-mir-3679, hsa-mir-3680-1, hsa-mir-3680-2, hsa-mir-3681, hsa-mir-3684, hsa-mir-3686, hsa-mir-3688-2, hsa-mir-3691, hsa-mir-3692, hsa-mir-378d-2, hsa-mir-378e, hsa-mir-378j, hsa-mir-3907, hsa-mir-3908, hsa-mir-3909, hsa-mir-3912, hsa-mir-3913-1, hsa-mir-3917, hsa-mir-3922, hsa-mir-3926-1, hsa-mir-3927,
hsa-mir-3928, hsa-mir-3939, hsa-mir-3940, hsa-mir-3941, hsa-mir-3942, hsa-mir-3944, hsa-mir-3960, hsa-mir-3978, hsa-mir-423, hsa-mir-424, hsa-mir-425, hsa-mir-4254, hsa-mir-4256, hsa-mir-4258, hsa-mir-4263, hsa-mir-4268, hsa-mir-4295, hsa-mir-4306, hsa-mir-4308, hsa-mir-4312, hsa-mir-4315-1, hsa-mir-4315-2, hsa-mir-4323, hsa-mir-4326, hsa-mir-4329,
hsa-mir-4418, hsa-mir-4422, hsa-mir-4424, hsa-mir-4425, hsa-mir-4433a, hsa-mir-4434, hsa-mir-4435-1, hsa-mir-4435-2, hsa-mir-4436b-1, hsa-mir-4437, hsa-mir-4438, hsa-mir-4440, hsa-mir-4441, hsa-mir-4442, hsa-mir-4444-1, hsa-mir-4446, hsa-mir-4448, hsa-mir-4449, hsa-mir-4453, hsa-mir-4457, hsa-mir-4458, hsa-mir-4462, hsa-mir-4467, hsa-mir-4470, hsa-mir-4473,
hsa-mir-4474, hsa-mir-4479, hsa-mir-4480, hsa-mir-4482, hsa-mir-4485, hsa-mir-4489, hsa-mir-4492, hsa-mir-4496, hsa-mir-4498, hsa-mir-4499, hsa-mir-4504, hsa-mir-4506, hsa-mir-4507, hsa-mir-4508, hsa-mir-450a-1, hsa-mir-450a-2, hsa-mir-450b, hsa-mir-4511, hsa-mir-4512, hsa-mir-4513, hsa-mir-4514, hsa-mir-4515, hsa-mir-4517, hsa-mir-4518, hsa-mir-4519,
hsa-mir-4520-2, hsa-mir-4522, hsa-mir-4523, hsa-mir-4525, hsa-mir-4530, hsa-mir-4531, hsa-mir-4533, hsa-mir-4534, hsa-mir-4536-1, hsa-mir-4536-2, hsa-mir-4537, hsa-mir-4538, hsa-mir-4539, hsa-mir-454, hsa-mir-4633, hsa-mir-4635, hsa-mir-4638, hsa-mir-4640, hsa-mir-4641, hsa-mir-4642, hsa-mir-4644, hsa-mir-4646, hsa-mir-4647, hsa-mir-4648, hsa-mir-4651,
hsa-mir-4653, hsa-mir-4654, hsa-mir-4655, hsa-mir-4657, hsa-mir-4658, hsa-mir-4659a, hsa-mir-4660, hsa-mir-4663, hsa-mir-4665, hsa-mir-4667, hsa-mir-4668, hsa-mir-4673, hsa-mir-4674, hsa-mir-4676, hsa-mir-4677, hsa-mir-4681, hsa-mir-4685, hsa-mir-4687, hsa-mir-4688, hsa-mir-4690, hsa-mir-4691, hsa-mir-4695, hsa-mir-4706, hsa-mir-4707, hsa-mir-4709,
hsa-mir-4710, hsa-mir-4716, hsa-mir-4720, hsa-mir-4721, hsa-mir-4723, hsa-mir-4726, hsa-mir-4727, hsa-mir-4728, hsa-mir-4729, hsa-mir-4730, hsa-mir-4731, hsa-mir-4733, hsa-mir-4734, hsa-mir-4735, hsa-mir-4736, hsa-mir-4738, hsa-mir-4740, hsa-mir-4741, hsa-mir-4742, hsa-mir-4743, hsa-mir-4744, hsa-mir-4745, hsa-mir-4747, hsa-mir-4748, hsa-mir-4749,
hsa-mir-4750, hsa-mir-4751, hsa-mir-4753, hsa-mir-4754, hsa-mir-4755, hsa-mir-4757, hsa-mir-4761, hsa-mir-4762, hsa-mir-4765, hsa-mir-4766, hsa-mir-4767, hsa-mir-4771-2, hsa-mir-4774, hsa-mir-4775, hsa-mir-4777, hsa-mir-4779, hsa-mir-4781, hsa-mir-4782, hsa-mir-4784, hsa-mir-4786, hsa-mir-4795, hsa-mir-4796, hsa-mir-4797, hsa-mir-4800, hsa-mir-4804,
hsa-mir-484, hsa-mir-492, hsa-mir-4999, hsa-mir-499a, hsa-mir-5001, hsa-mir-5003, hsa-mir-5004, hsa-mir-5006, hsa-mir-5009, hsa-mir-5010, hsa-mir-503, hsa-mir-5047, hsa-mir-505, hsa-mir-5088, hsa-mir-5090, hsa-mir-5091, hsa-mir-5094, hsa-mir-5187, hsa-mir-5188, hsa-mir-5189, hsa-mir-5190, hsa-mir-5192, hsa-mir-542, hsa-mir-544b, hsa-mir-548aa-2,
hsa-mir-548ac, hsa-mir-548ag-2, hsa-mir-548al, hsa-mir-548an, hsa-mir-548ar, hsa-mir-548at, hsa-mir-548aw, hsa-mir-548bb, hsa-mir-548d-1, hsa-mir-548d-2, hsa-mir-548e, hsa-mir-548f-3, hsa-mir-548h-2, hsa-mir-548j, hsa-mir-548k, hsa-mir-548l, hsa-mir-548n, hsa-mir-548o-2, hsa-mir-548p, hsa-mir-548q, hsa-mir-548s, hsa-mir-548t, hsa-mir-548u, hsa-mir-548v, hsa-mir-548y,
hsa-mir-550a-1, hsa-mir-550a-2, hsa-mir-550a-3, hsa-mir-553, hsa-mir-554, hsa-mir-555, hsa-mir-556, hsa-mir-5571, hsa-mir-558, hsa-mir-5580, hsa-mir-5581, hsa-mir-5582, hsa-mir-5585, hsa-mir-5587, hsa-mir-5588, hsa-mir-562, hsa-mir-564, hsa-mir-567, hsa-mir-568, hsa-mir-5682, hsa-mir-5687, hsa-mir-569, hsa-mir-5690, hsa-mir-5692c-2, hsa-mir-5695,
hsa-mir-5696, hsa-mir-5697, hsa-mir-5698, hsa-mir-5703, hsa-mir-5704, hsa-mir-5706, hsa-mir-571, hsa-mir-575, hsa-mir-576, hsa-mir-578, hsa-mir-5787, hsa-mir-579, hsa-mir-580, hsa-mir-581, hsa-mir-583, hsa-mir-586, hsa-mir-589, hsa-mir-590, hsa-mir-591, hsa-mir-593, hsa-mir-597, hsa-mir-601, hsa-mir-604, hsa-mir-6069, hsa-mir-6070,
hsa-mir-6075, hsa-mir-6077, hsa-mir-6079, hsa-mir-6080, hsa-mir-6081, hsa-mir-6084, hsa-mir-6089-1, hsa-mir-6089-2, hsa-mir-6090, hsa-mir-611, hsa-mir-612, hsa-mir-6124, hsa-mir-6125, hsa-mir-613, hsa-mir-6133, hsa-mir-616, hsa-mir-619, hsa-mir-620, hsa-mir-621, hsa-mir-624, hsa-mir-625, hsa-mir-626, hsa-mir-627, hsa-mir-628, hsa-mir-629,
hsa-mir-632, hsa-mir-635, hsa-mir-636, hsa-mir-637, hsa-mir-638, hsa-mir-639, hsa-mir-640, hsa-mir-641, hsa-mir-643, hsa-mir-644a, hsa-mir-646, hsa-mir-647, hsa-mir-648, hsa-mir-6501, hsa-mir-6505, hsa-mir-6506, hsa-mir-6508, hsa-mir-6509, hsa-mir-6511a-1, hsa-mir-6511b-1, hsa-mir-6512, hsa-mir-6513, hsa-mir-6514, hsa-mir-6515, hsa-mir-6516,
hsa-mir-652, hsa-mir-6529, hsa-mir-658, hsa-mir-659, hsa-mir-661, hsa-mir-663a, hsa-mir-664a, hsa-mir-664b, hsa-mir-671, hsa-mir-6717, hsa-mir-6719, hsa-mir-6721, hsa-mir-6726, hsa-mir-6727, hsa-mir-6728, hsa-mir-6729, hsa-mir-6731, hsa-mir-6732, hsa-mir-6733, hsa-mir-6734, hsa-mir-6735, hsa-mir-6736, hsa-mir-6737, hsa-mir-6738, hsa-mir-6739,
hsa-mir-6741, hsa-mir-6742, hsa-mir-6743, hsa-mir-6745, hsa-mir-6746, hsa-mir-6747, hsa-mir-6748, hsa-mir-6749, hsa-mir-6750, hsa-mir-6751, hsa-mir-6752, hsa-mir-6753, hsa-mir-6754, hsa-mir-6755, hsa-mir-6756, hsa-mir-6758, hsa-mir-6759, hsa-mir-6760, hsa-mir-6762, hsa-mir-6763, hsa-mir-6764, hsa-mir-6766, hsa-mir-6767, hsa-mir-6768, hsa-mir-6769a,
hsa-mir-6769b, hsa-mir-6770-1, hsa-mir-6770-3, hsa-mir-6771, hsa-mir-6772, hsa-mir-6773, hsa-mir-6775, hsa-mir-6776, hsa-mir-6777, hsa-mir-6778, hsa-mir-6779, hsa-mir-6780a, hsa-mir-6780b, hsa-mir-6781, hsa-mir-6782, hsa-mir-6783, hsa-mir-6784, hsa-mir-6785, hsa-mir-6786, hsa-mir-6789, hsa-mir-6790, hsa-mir-6791, hsa-mir-6793, hsa-mir-6796, hsa-mir-6797,
hsa-mir-6798, hsa-mir-6799, hsa-mir-6801, hsa-mir-6802, hsa-mir-6803, hsa-mir-6804, hsa-mir-6805, hsa-mir-6806, hsa-mir-6807, hsa-mir-6808, hsa-mir-6810, hsa-mir-6812, hsa-mir-6815, hsa-mir-6816, hsa-mir-6817, hsa-mir-6818, hsa-mir-6819, hsa-mir-6820, hsa-mir-6821, hsa-mir-6822, hsa-mir-6823, hsa-mir-6824, hsa-mir-6825, hsa-mir-6826, hsa-mir-6829,
hsa-mir-6831, hsa-mir-6832, hsa-mir-6833, hsa-mir-6834, hsa-mir-6835, hsa-mir-6836, hsa-mir-6837, hsa-mir-6838, hsa-mir-6839, hsa-mir-6840, hsa-mir-6842, hsa-mir-6843, hsa-mir-6844, hsa-mir-6847, hsa-mir-6848, hsa-mir-6849, hsa-mir-6850, hsa-mir-6851, hsa-mir-6852, hsa-mir-6853, hsa-mir-6854, hsa-mir-6855, hsa-mir-6856, hsa-mir-6857, hsa-mir-6859-1,
hsa-mir-6859-3, hsa-mir-6861, hsa-mir-6862-1, hsa-mir-6862-2, hsa-mir-6863, hsa-mir-6864, hsa-mir-6865, hsa-mir-6866, hsa-mir-6867, hsa-mir-6868, hsa-mir-6869, hsa-mir-6871, hsa-mir-6873, hsa-mir-6874, hsa-mir-6875, hsa-mir-6877, hsa-mir-6878, hsa-mir-6879, hsa-mir-6880, hsa-mir-6881, hsa-mir-6882, hsa-mir-6883, hsa-mir-6884, hsa-mir-6885, hsa-mir-6886,
hsa-mir-6888, hsa-mir-6889, hsa-mir-6890, hsa-mir-6892, hsa-mir-6893, hsa-mir-6894, hsa-mir-6895, hsa-mir-7-1, hsa-mir-7-3, hsa-mir-7106, hsa-mir-7107, hsa-mir-7108, hsa-mir-7109, hsa-mir-7110, hsa-mir-7111, hsa-mir-7112, hsa-mir-7113, hsa-mir-7114, hsa-mir-7150, hsa-mir-7152, hsa-mir-7160, hsa-mir-7161, hsa-mir-7162, hsa-mir-744, hsa-mir-759,
hsa-mir-760, hsa-mir-761, hsa-mir-762, hsa-mir-766, hsa-mir-7703, hsa-mir-7705, hsa-mir-7706, hsa-mir-7845, hsa-mir-7848, hsa-mir-7851, hsa-mir-7856, hsa-mir-7974, hsa-mir-7976, hsa-mir-7977, hsa-mir-8055, hsa-mir-8058, hsa-mir-8063, hsa-mir-8066, hsa-mir-8072, hsa-mir-8075, hsa-mir-8077, hsa-mir-8085, hsa-mir-8086, hsa-mir-874, hsa-mir-877,
hsa-mir-9-3, hsa-mir-921, hsa-mir-922, hsa-mir-92a-1, hsa-mir-92b, hsa-mir-93, hsa-mir-933, hsa-mir-935, hsa-mir-937, hsa-mir-938, hsa-mir-939, hsa-mir-940, hsa-mir-941-1, hsa-mir-941-2, hsa-mir-941-3, hsa-mir-941-4, hsa-mir-941-5, hsa-mir-942, hsa-mir-943, hsa-mir-95, hsa-mir-9851, hsa-mir-9898, hsa-mir-9900, hsa-mir-99b
